ubiquitin-like protein ligase activity (GO:0061659)
Homo sapiens, miEAA, GO Annotations indirect mature

microRNAs (3):
hsa-miR-335-5p, hsa-miR-378a-3p, hsa-miR-423-3p
